# ribosomal large subunit assembly

Organism: Aspergillus nidulans FGSC A4
Source: Gene Ontology annotations
Aspect: biological process
Evidence codes: IBA biological aspect of ancestor; IEA electronic annotation

The aggregation, arrangement and bonding together of constituent RNAs and proteins to form the large ribosomal subunit.

Genes annotated directly (1):
- ANIA_10940 (uncharacterized protein): involved in, IBA

Genes annotated directly: involved in, IEA (7):
ANIA_02263, spb4, ANIA_10200, rpL3, ANIA_06902, drs1, ANIA_02734

Genes annotated directly: involved in, IBA; IEA (5):
- ANIA_01013 (ribosomal 60S subunit protein L5)
- ANIA_06310 (AAA family ATPase midasin)
- ANIA_10055 (ribosome biogenesis protein BRX1)
- ANIA_10058 (WD40 repeat domain-containing protein)
- ANIA_10943 (ribosome biogenesis protein NOP53)

Further genes annotated to more specific terms (7):
- ANIA_00757 (tRNA (cytosine-C5-)-methyltransferase)
- ANIA_04560 (ATPase-activating ribosome biosynthesis protein)
- ANIA_04708 (putative GTPase MTG1)
- ANIA_05865 (putative GTPase NOG1)
- ANIA_08073 (rRNA (cytosine-C5-)-methyltransferase NOP2)
- ANIA_08491 (ribosome biosynthesis protein NIP7)
- tif6

Identifier: GO:0000027
Parent terms: is a protein-RNA complex assembly; part of ribosome assembly; part of ribosomal large subunit biogenesis
Child terms with annotated genes: assembly of large subunit precursor of preribosome (6); mitochondrial large ribosomal subunit assembly (2)
